Regulon: AT1G25550 binding targets
Species: Arabidopsis thaliana
Database: Plant Cistrome DAP-seq (O'Malley et al. 2016)
Family: G2like
Product: myb-like transcription factor family protein
GEO sample: GSM1925304
Assay: DAP-seq on PCR-amplified, unmethylated leaf genomic DNA
Peaks: 3579
Target rule: peak summit from 1,000 bp upstream to 200 bp downstream of the gene start

Genes with a peak near their start (1050):
NAKR2, AT1G49475, TMT3, CBL1, AT4G30040, AAP8, PIN1AT, AT5G24460, PAP24, AT3G58110, AT4G09360, AT1G29140, AT3G61800, AT5G37460, RAD23A, KU70, MAC5A, ALDH10A9, PAPS2, AT4G37230, AT3G16560, RLK902, AT1G76350, AT3G25030, DUT1,
AT2G33970, AT5G02080, AT3G12180, AT5G37410, NPC4, AT4G17612, UCNL, AT4G18110, AT5G50423, ZW18, EMB2804, BPM5, AT1G23690, AT4G26730, AT1G67620, AT2G09795, AT2G38350, AT5G11080, AT3G59160, AT5G11600, AT5G05795, AT1G26771, SQS1, AT5G03030, ENODL10,
AT4G14385, AT3G01570, ARF6, AT5G56452, AT2G22620, PATL1, RDR6, AT1G71530, AT5G10710, AT3G12860, AT1G01130, SIRANBP, TUB2, DEG15, AT4G29110, AT3G24830, CAD1, FRO2, CDS2, AT2G22400, AT1G30880, AT2G20210, AT2G02590, AT1G06900, AT3G29130,
SRG3, MAD2, AT1G12470, IKU1, AT5G62900, HD2B, VAL3, ACR10, AT5G09443, PHO2, AT5G41614, AT1G26580, AT2G01023, AT5G23840, CPK14, CIB5, AT5G39240, AT5G47980, AT1G17860, AT2G37420, AT1G12938, AT5G53045, AT2G25560, AT5G54300, AT2G28440,
NOP10, SPP, DGAT2, AT1G68680, MIOX5, RHC2A, AT1G22610, AT3G21910, AT4G29970, TERT, AT4G19430, AT3G10195, TIP1;3, AT1G23830, ILL1, TMT2, XTH28, AT5G62560, AT3G05500, AT5G02180, AT1G70790, AT2G45250, SYP61, AT1G55700, TGG3,
AT4G18530, AT5G25500, ftsh3, AT4G27875, SYNC1, TAO1, PRA1.A2, AT4G04190, AT2G41360, AT1G25550, AT3G12850, SYTA, LCR17, AT5G09620, AT1G65720, BCAT-2, FLD, SYP81, CP33, AT3G30730, SDE5, RABG3c, ECT6, AT1G23120, AT5G66050,
AT4G03965, CEN2, AT3G28190, UBQ7, NDA2, AT4G19520, AT3G28958, ML3, KUP3, AT3G01311, AT4G14500, MIR162a, MTM2, AT2G31490, AT5G56670, AT3G53065, AT5G18320, AT5G23650, AT2G23070, AT3G54625, PRORP1, AT2G35140, AT5G54920, AT2G46060, AT3G43420,
AT1G27710, AT5G41320, FBA8, AT3G49540, AT2G07362, AT3G57157, AT5G56440, VPS26B, AT5G46130, PP2C5, AT5G56730, AT5G54700, AT5G18330, AT1G07520, AT4G38980, AT2G28430, AT1G09245, UGT76D1, SPX1, MIR827, AT2G29820, AT5G35604, MAKR5, AT2G02520, ARR15,
AT2G39610, AT3G20240, AT4G07675, AT3G01313, AT5G48550, MES16, AT1G20460, CHUP1, AT4G34220, AT4G02840, AT4G13580, AT5G41120, AT2G39490, NAP57, AT2G33960, AT1G54050, KUP5, AT5G18090, AT3G59210, AT3G60540, AT2G26030, AHP3, AT5G61540, AT3G46600, AT1G31950,
TIP, AT3G20980, GSR 1, AT5G55830, AT5G18190, PRA1.G1, HTA7, NF-YA5, AT3G20978, AT5G52882, AT5G46871, AT2G02050, AT5G49015, AT3G24180, GAMMA-VPE, AT1G13920, AT1G64235, AT1G56350, PP2C74, AT2G24370, FEY, AT3G03240, AT1G33900, FMN/FHY, VSP2,
PFA-DSP4, AMT1;5, AT2G20740, PRXQ, AT4G28430, AT4G17620, ALG10, AT5G41860, AT5G37920, AT2G38740, SIGE, AT4G09950, AT2G25370, AT1G76640, AT3G24000, EICBP.B, AT1G33910, AT4G34170, AT5G53150, AT5G25300, AT1G53030, EML1, AT2G17140, ACHT3, PEPC1,
PDF1A, AT5G60963, NF-YB12, AT5G37670, AT1G21738, SPR1, CDKB2;2, AT5G48270, AT5G11480, AT5G15802, GATA6, AT5G03420, AT3G27860, AT3G46950, AT3G22968, AT1G26200, DSS1(V), AT1G30300, AT5G37667, AT5G55800, AT3G57630, AT3G61340, CKA3, AT5G24593, BMY3,
AT2G17360, NTL, AT4G00500, AT5G09445, AT5G47435, AT4G09520, AT1G78990, AT2G24390, RPS18C, AT5G56120, AT3G51980, AT5G63130, FRS7, SPX4, AT5G44690, AT4G03570, CIPK15, AT3G07273, AT1G64370, AT3G46990, AT3G45660, AT4G38340, PFD3, AT4G39630, AT5G50990,
TRP1, TOC132, AT2G44320, HPL1, PNC2, AT4G36850, PAP5, AT3G22421, RLK1, AT4G27250, AT1G69510, AT3G57460, AT2G24020, AT1G52780, SMP2, AT2G43140, AT1G23280, AT2G22690, AT4G26620, AT3G49744, AT4G22840, AT1G32020, AT4G00238, NIT4, AT3G21790,
GLN1;4, AT4G24175, TOPP8, AT5G53360, NAC062, NRT1.8, FC1, AT3G05675, AT5G06890, AT5G11490, AT4G03380, SEC8, AT1G20735, AT1G64100, RSL2, APC2, ASN3, AT5G54910, AT5G48835, AT3G20230, SAG12, AT3G03170, AT1G74929, MIR395f, AT3G19780,
AT5G54090, AT5G24070, PK1, AT3G43110, AT4G33490, AT4G18740, PIA1, NAP, AT4G03565, AGL97, AT3G52920, AT3G62930, AT3G52870, AT1G66060, AT4G33540, AT1G60370, AT5G37420, AT3G57010, AT3G24820, U2AF35B, AT4G33370, AGP22, AT2G24780, AT2G24250, AT5G64541,
AT4G17960, AT2G34740, AT5G10690, PPC2, PCS2, ABCC5, AT2G45500, GGT1, AT5G47740, AT4G29990, HBP5, AT1G34480, AT1G55750, AT1G18550, AT2G33006, PAP11, RLP3, AT2G36632, AT2G37195, AT3G16800, AT4G26820, AT4G39810, AT5G35740, AT3G49520, UREG,
AT5G64710, DAR3, AHA10, SQD2, AT1G61415, AT3G22350, AT5G62730, AT3G06019, AT2G01060, AT2G43180, ENT7, AT1G25300, ACR4, TAF2, KNATM, AT5G18250, AT3G53840, AT5G66052, AT1G11480, AT1G65483, AT1G75360, AT5G38396, PUT4, AT1G28640, AT5G63690,
AT2G37050, AT4G33770, DGD2, CBL2, SAUR68, AT4G10280, AT5G63070, AT4G37175, AT4G18950, AT1G06830, AT4G00520, AT5G56570, AT3G05540, AT1G13360, AT3G03070, AT2G31945, AT1G23610, AT3G22580, AT2G21250, ACS10, AT4G37090, AT1G74730, AT3G58220, AT2G46490, AT3G28956,
AT1G15230, TIL2, AT3G53470, PFA-DSP3, MSS3, AT5G36190, AT3G61680, UPS1, APO2, AT5G44050, AT2G39500, AT4G10730, AT1G34041, AT1G15120, LHCA4, YDA, AT1G64295, AT2G21930, ECH2, FAAH, AT3G03080, AT5G53140, BSMT1, URH2, AT3G20365,
AT4G15053, FAP2, AT5G51650, ESK1, OTP43, AT1G31910, AGL75, AT5G63120, AT3G60070, AT5G10340, CYP71B4, AT1G57720, AT3G27555, MIR399a, GDH3, MC8, MET1, ARI15, AT4G37235, ARP, MT1B, MIR172d, UDG4, AT3G25720, AT1G30455,
FKBP15-1, AT5G59850, NF-YA7, AT5G05365, NRPB8A, ERF1, AT2G33260, PDLP4, MGD2, AT4G00525, MIR157c, EXPB3, OPT2, AT1G68180, FBA2, TBP1, AT5G06670, PGK, GATA14, NUDT24, TPS2, AT1G73600, AT5G38030, AT2G46915, AT1G14930,
AT1G50410, AT1G70030, AT3G23470, AT1G21395, AT2G36053, AT3G13600, AT5G23430, EIF4B2, PPa2, AT4G29360, AT1G12830, NAC006, AT2G23060, OTP82, AT2G36261, AT1G72480, AT1G22600, AT3G63320, AT1G59725, APT5, AT2G38660, AT4G37225, NUDT16, MGDC, RLK4,
PHS1, FRS3, AT3G25970, AT5G40810, AT1G08040, AT3G55870, AT1G24360, AT3G44810, CB5-E, AT3G30230, AT1G12810, AT4G29370, FH, AT3G05430, MIND, MCC1, CXE5, AT3G14205, AT4G01210, AT3G05425, AT3G22980, AT2G31560, AT2G37880, AGL83, AT3G57780,
AT3G03790, AGL105, AT1G71000, AT1G08005, AT5G55510, AT3G09030, PAC1, AT4G31680, AT4G34500, LBD35, RTM1, PHS2, TGA3, AT4G11750, BGAL12, AT2G16594, AT4G30570, AT5G39471, AT5G07730, PRL, AT1G68670, AMT2, AT3G45210, SDG40, ALA3,
AT4G34360, AT4G14368, bZIP5, AT5G42770, PPC3, XID, AT1G23660, AT4G18930, AT3G25790, SOB5, AT1G72840, AT1G27090, RTFL4, AT5G50270, AT5G27530, DCAF1, AT2G18670, AT3G50020, AT5G54820, AT1G04090, AT2G11891, AT1G63660, SYP41, CRK12, AMT1;4,
AT3G51075, AT5G64735, AT1G54070, CYP709B1, AT5G47430, AT3G26616, PPX1, AT5G26290, AT5G61310, EMB1873, AT1G23770, AT1G30290, AT5G67390, AT1G11710, ERF1-3, AT3G61678, IDH2, AT2G18240, STIPL1, PMEI5, AGO9, AT4G16630, AtATG18a, AT5G17460, AT3G52570,
AT5G54095, AT1G16430, ERD5, PGIP2, AT5G60964, AT3G58900, RLP45, AT1G24320, GDPD3, AT4G26980, GATA10, AT5G42610, AT5G65570, AT5G16860, AT2G46170, SKS1, AT2G17710, AT3G01400, AT1G55630, AT4G32700, DWA1, AT3G25200, AT2G46910, AT2G31010, PAP19,
LZF1, ATSPO11-1, PLA2-BETA, VIM5, AT3G13224, AT1G06240, AT5G01320, ATSPS4F, AT3G09040, AT1G26773, SPX2, MUR1, AT1G02391, SUFE2, AZG1, AT1G80130, AT1G73580, OPT9, GONST2, FTSH12, AT2G33420, RPS5A, AT4G02220, DUR3, AT2G27505,
AT4G35905, AT5G64670, AT3G20362, AT2G29770, MYB12, AT2G22030, AT3G45245, AT3G25233, AT4G26280, AT3G28550, AT1G67780, AT1G70505, AT1G74510, AT4G14390, AT5G07710, AT3G14172, AT5G09450, PLDP2, PHT4;3, AT3G30235, AT5G51730, AT1G79130, ERD3, EDA35, AT4G01023,
RNS1, AT5G54890, AT4G20290, AT5G20885, CPSF160, AT3G28430, AT3G03610, emb2170, SNRK2.3, AT5G51260, TTL, AT1G23160, OPR2, SPS1F, AT2G28620, AT3G10210, RTM3, AT2G43450, TAF4B, AT1G04300, AT3G12590, AAT, AT2G33250, AT4G17720, PLDALPHA2,
AT1G19660, AT4G05310, AT1G10780, SmD3, AT3G12915, AT3G04760, LFR, AT4G13030, AT4G02210, AT4G03250, AT1G34042, AT4G34630, FLP1, LST8-2, SAUL1, LOH1, AT5G26250, TIM23-2, AT5G23640, HIR2, AT2G19350, AT1G30470, AT2G34380, SBH1, AT2G40230,
AT3G50373, AT1G67600, PAE2, AT2G16595, MUTE, ARF16, J8, AT3G59910, AT1G18773, PHP, AT3G44510, AT4G18870, AT1G30515, AT5G16453, AT1G15240, PUP14, AT1G74330, ATMRK1, AT4G18100, AT1G44542, SOT17, SYP23, AT5G64880, AT3G02120, AT3G22970,
FLA20, DGK4, AT3G13223, KCS17, AT5G18940, AT2G32050, AT4G23000, COL3, NRAMP2, AT1G16445, IAA19, AT1G50110, PAP14, AT2G24380, AT5G26990, AT1G67930, CHX3, GLE1, AT5G03330, AT4G21950, AT3G08750, DSS1(I), AT5G44970, AT5G05790, AT5G48440,
AT3G10200, AT5G24840, AT4G04360, AT4G18520, AT5G16130, AT3G10440, OPT1, AT2G43255, AT1G79190, NDPK1, BAM1, AT1G76290, SKIP4, AT1G61700, IMS2, AT4G30240, AT3G16840, PLC5, AT3G17155, AT4G38060, AT2G30530, NF-YC9, AT3G53220, AT4G16695, AT4G26180,
AT5G17340, IGPD, AT1G23460, AT5G37790, AT4G21630, AT5G37890, AT5G44040, AT5G36228, AT3G41761, CPK21, AT3G60080, NUDX23, HAG2, AT3G05320, GolS3, AT1G15385, AT3G44006, TPP, AT1G19210, AT4G39986, AT3G47070, AT5G18750, CRTISO, PAB6, AT3G10116,
AT3G01572, AGD11, AT5G21005, AT1G78995, EXPA2, AT4G37170, FANCM, AT1G26400, AT3G15395, AT3G48570, CLPB3, ChiC, TPS12, AT4G11440, TRM34, ALN, AtLEA4-1, AT4G32920, NFXL1, AT3G02650, AREB3, AT3G08680, AT5G37430, SEP2, AT4G37250,
EMB2247, scpl23, SCPL43, AT2G33710, CYP704A2, AT1G32930, EIF2 ALPHA, CaS, GLU2, PCL1, GDPD6, LCR43, MS2, ZAT7, AT3G49550, AT1G67170, AT1G67350, AT2G12977, AT2G02148, COBL11, UPL6, PAP17, AT5G28150, IMPA-2, ADH1,
CLE13, UGT84A3, BT3, AAE14, CCS52A2, AT5G02890, AT1G34070, LIN2, AT3G23390, HDR, VDAC2, AT2G18590, PPCK2, RBP45A, LIS, AT1G49700, AT3G51510, NRT2.4, DGK2, UMAMIT38, AT3G26730, SHA1, AT2G32350, AT4G05430, AT5G18730,
AT1G71520, RAP74, AT2G32470, AT2G01275, AT2G34190, AT5G05985, JAX1, AT5G45560, YSL7, AT5G49500, AT3G53580, AT4G22850, AT4G14490, AT1G61400, AT1G32010, PDCB5, AT4G13840, AT3G58230, CYP72A9, AT2G31005, LHCA1, AT5G38820, THO1, AT3G19970, AT1G34060,
AT5G59610, AT2G39790, AT3G32180, NUDT8, AT2G08986, AT1G22630, AT1G67890, PHT1;5, AT3G03570, TCP12, AT1G29180, PSAD-2, RTFL12, PUP4, AT5G06440, AT5G57700, ML5, AT3G50210, AT5G53048, TCX2, AGT2, RPS2, AT3G27550, AT2G18465, CYP705A6,
AT1G23110, EDR2, MAPKKK21, LUL3, AT2G37840, BFT, AT2G16586, AT3G52565, HSFA1E, AT5G53880, ER, RLK, DHS, AT4G39880, MIR395e, AT5G25000, TBL26, AT5G45640, AT5G45020, AT5G11290, AT5G66940, SIR, SPHK1, AFR, NP2
